Disease: autosomal dominant distal hereditary motor neuronopathy 4
Species: Homo sapiens
Database: Alliance of Genome Resources disease annotations
Description: A distal hereditary motor neuropathy that has material basis in heterozygous mutation in the HSPB3 gene on 5q11.2.
Identifier: DOID:0111209
Synonyms: DHMN2C; distal hereditary motor neuronopathy, Harding type IIC; distal hereditary motor neuronopathy type 2C; distal hereditary motor neuronopathy, type IIC; distal hereditary motor neuropathy, autosomal dominant 4; distal hereditary motor neuropathy, Harding type IIC
Parent terms: is a autosomal dominant distal hereditary motor neuronopathy
Evidence codes: IAGP association of genotype and phenotype

Associated genes (1):
- HSPB3 (heat shock protein family B (small) member 3): implicated, IAGP
